Relations of Homo sapiens HNRNPA1 in MSigDB transcription factor motif sets, through Pathway Commons

HNRNPA1 has its expression controlled by ARNT; E2F1; MAX; MSX1; MYC; NRF1; RB1; SMAD1; SP1; TFDP1; YY1.